Gene set: Downstream signal transduction
Species: Homo sapiens
Database: Harmonizome dataset Reactome Pathways 2024
Link: https://reactome.org/PathwayBrowser/#/R-HSA-186763
Set type: pathway
Association: protein-pathway associations from curated pathways
Measurement: association by literature curation

Genes (29):
- STAT3 (signal transducer and activator of transcription 3)
- PDGFRA (platelet derived growth factor receptor alpha)
- PDGFRB (platelet derived growth factor receptor beta)
- CRKL (CRK like proto-oncogene, adaptor protein)
- SRC (SRC proto-oncogene, non-receptor tyrosine kinase)
- STAT1 (signal transducer and activator of transcription 1)
- STAT5A (signal transducer and activator of transcription 5A)
- NRAS (NRAS proto-oncogene, GTPase)
- PLCG1 (phospholipase C gamma 1)
- SOS1 (SOS Ras/Rac guanine nucleotide exchange factor 1)
- RAPGEF1 (Rap guanine nucleotide exchange factor 1)
- RASA1 (RAS p21 protein activator 1)
- GRB2 (growth factor receptor bound protein 2)
- PDGFB (platelet derived growth factor subunit B)
- PIK3CB (phosphatidylinositol-4,5-bisphosphate 3-kinase catalytic subunit beta)
- BCAR1 (BCAR1 scaffold protein, Cas family member)
- NCK1 (NCK adaptor protein 1)
- PIK3R2 (phosphoinositide-3-kinase regulatory subunit 2)
- PIK3R1 (phosphoinositide-3-kinase regulatory subunit 1)
- STAT6 (signal transducer and activator of transcription 6)
- PTPN11 (protein tyrosine phosphatase non-receptor type 11)
- PDGFA (platelet derived growth factor subunit A)
- NCK2 (NCK adaptor protein 2)
- PIK3CA (phosphatidylinositol-4,5-bisphosphate 3-kinase catalytic subunit alpha)
- GRB7 (growth factor receptor bound protein 7)
- STAT5B (signal transducer and activator of transcription 5B)
- HRAS (HRas proto-oncogene, GTPase)
- CRK (CRK proto-oncogene, adaptor protein)
- KRAS (KRas proto-oncogene, GTPase)
